# Gabarapl2

Organism: Mus musculus
Source: miEAA, miRTarBase mature

microRNAs (7):
- mmu-miR-216c-5p
- mmu-miR-377-3p
- mmu-miR-466f-3p
- mmu-miR-466q
- mmu-miR-467f
- mmu-miR-669c-3p
- mmu-miR-672-3p
